extrinsic component of presynaptic membrane (GO:0098888)
Rattus norvegicus, miEAA, GO Annotations indirect mature

microRNAs (2):
- rno-miR-128-3p
- rno-miR-146a-5p
